Organism: Drosophila melanogaster
Source: Gene Ontology annotations
Aspect: biological process
Evidence codes: IEA electronic annotation

Genes annotated directly (2):
- AstC-R1 (Allatostatin C receptor 1): involved in, IEA
- AstC-R2 (Allatostatin C receptor 2): involved in, IEA

GO term: somatostatin signaling pathway
A G protein-coupled receptor signaling pathway initiated by somatostatin binding to a somatostatin receptor (SSTR), and ending with the regulation of a downstream cellular process, e.g. transcription.
Identifier: GO:0038170
Synonyms: somatostatin signalling pathway; somatostatin-activated somatostatin receptor signaling pathway; somatostatin-mediated signaling pathway; somatotrophin release inhibiting factor signaling pathway; SRIF signaling pathway; SST signaling pathway
Parent terms: is a hormone-mediated signaling pathway; is a somatostatin receptor signaling pathway
